Thiopental
Homo sapiens, Harmonizome dataset CTD Gene-Chemical Interactions

A barbiturate, the structure of which is that of 2-thiobarbituric acid substituted at C-5 by ethyl and sec-pentyl groups. (Chemical Entities of Biological Interest Ontology, CHEBI_102166)

Link: http://ctdbase.org/detail.go?type=chem&acc=D013874
Set type: chemical
Association: gene-chemical associations by manual literature curation
Measurement: association by literature curation

Genes (13):
AGT, CACNA1I, CASP3, CHRM3, CHUK, GRIA2, HSF1, IL1B, IL2RA, NFKBIA, NGF, NOS2, TNF
